# MSMO1

Organism: Homo sapiens
Source: Harmonizome dataset Pathway Commons Protein-Protein Interactions
Set type: interacting protein
Association: protein-protein associations from low-throughput or high-throughput protein-protein interaction data
Measurement: association by data aggregation

methylsterol monooxygenase 1. Sterol-C4-mehtyl oxidase-like protein was isolated based on its similarity to the yeast ERG25 protein. It contains a set of putative metal binding motifs with similarity to that seen in a family of membrane desaturases-hydroxylases. The protein is localized to the endoplasmic reticulum membrane and is believed to function in cholesterol biosynthesis. Alternatively spliced transcript variants encoding distinct isoforms have been found for this gene. [provided by RefSeq, Jul 2008] (NCBI Entrez Gene Database, 6307)

Genes (11):
- PDHA2 (pyruvate dehydrogenase E1 subunit alpha 2)
- VKORC1 (vitamin K epoxide reductase complex subunit 1)
- ATXN1 (ataxin 1)
- EIF3A (eukaryotic translation initiation factor 3 subunit A)
- IMMT (inner membrane mitochondrial protein)
- PKM (pyruvate kinase M1/2)
- HNF4A (hepatocyte nuclear factor 4 alpha)
- EIF3F (eukaryotic translation initiation factor 3 subunit F)
- ELAVL1 (ELAV like RNA binding protein 1)
- DDRGK1 (DDRGK domain containing 1)
- UBC (ubiquitin C)

Link: http://www.ncbi.nlm.nih.gov/gene/6307
